PMC7881399-GHFBB-13-S68.nxml--DN
Homo sapiens, Enrichr library Rummagene signatures

Study: PMC7881399
Set type: gene sets mined from supplementary tables of open-access papers
Resource: https://rummagene.com/

Labelled down (11):
- ALB (albumin)
- ATP12A (ATPase H+/K+ transporting non-gastric alpha2 subunit)
- EGFR (epidermal growth factor receptor)
- GCG (glucagon)
- IL4 (interleukin 4)
- IL6 (interleukin 6)
- INS (insulin)
- PTGS2 (prostaglandin-endoperoxide synthase 2)
- TNF (tumor necrosis factor)
- TP53 (tumor protein p53)
- VEGFA (vascular endothelial growth factor A)
